Organism: Mus musculus (genes given as human orthologs)
Source: Harmonizome dataset MPO Gene-Phenotype Associations
Set type: phenotype
Association: gene-phenotype associations from phenotyping studies of knockout mice
Measurement: association by various assays depending on phenotype

Genes (14):
- NTRK3 (neurotrophic receptor tyrosine kinase 3)
- NTF3 (neurotrophin 3)
- CHRD (chordin)
- ERBB3 (erb-b2 receptor tyrosine kinase 3)
- NRG1 (neuregulin 1)
- GFRA1 (GDNF family receptor alpha 1)
- NEUROG2 (neurogenin 2)
- EYA1 (EYA transcriptional coactivator and phosphatase 1)
- PHOX2A (paired like homeobox 2A)
- PHOX2B (paired like homeobox 2B)
- NTF4 (neurotrophin 4)
- BDNF (brain derived neurotrophic factor)
- ERBB2 (erb-b2 receptor tyrosine kinase 2)
- NTRK2 (neurotrophic receptor tyrosine kinase 2)

Set: abnormal petrosal ganglion morphology
any structural anomaly of the larger, lower group of sensory neuron cell bodies associated with the glossopharyngeal nerve (Mammalian Phenotype Ontology, MP_0001084)
Link: http://www.informatics.jax.org/searches/Phat.cgi?id=MP:0001084
